B2m
Mus musculus, miEAA, miRTarBase mature

microRNAs (9):
- mmu-miR-122-5p
- mmu-miR-1904
- mmu-miR-466b-5p
- mmu-miR-466c-5p
- mmu-miR-466o-5p
- mmu-miR-511-3p
- mmu-miR-544-3p
- mmu-miR-568
- mmu-miR-876-5p
